Organism: Homo sapiens
Source: Harmonizome dataset Reactome Pathways 2024
Set type: pathway
Association: protein-pathway associations from curated pathways
Measurement: association by literature curation

Genes (73):
BRAF CBL ESRP1 ESRP2 FGF1 FGF10 FGF16 FGF17 FGF18 FGF2 FGF20 FGF22 FGF23 FGF3 FGF4 FGF5 FGF6 FGF7 FGF8 FGF9 FGFBP1 FGFBP2 FGFBP3 FGFR2 FRS2
FRS3 GAB1 GRB2 GTF2F1 GTF2F2 HNRNPA1 HNRNPF HNRNPH1 HNRNPM HRAS KRAS MAPK1 MAPK3 MKNK1 NCBP1 NCBP2 NRAS PIK3CA PIK3R1 PLCG1 POLR2A POLR2B POLR2C POLR2D POLR2E
POLR2F POLR2G POLR2H POLR2I POLR2J POLR2K POLR2L PPP2CA PPP2CB PPP2R1A PTBP1 PTPN11 RBFOX2 RPS27A SHC1 SOS1 SPRY2 SRC TIA1 TIAL1 UBA52 UBB UBC

Gene set: Signaling by FGFR2
Link: https://reactome.org/PathwayBrowser/#/R-HSA-5654738
